PMC5384577 F2
Homo sapiens, Enrichr library PFOCR Pathways 2023

Study: PMC5384577
Set type: genes read from a pathway figure of a published paper
Resource: https://pfocr.wikipathways.org/

Genes (10):
ATM, ATMIN, BRCA2, MRE11, PCNA, POLN, RAD18, RAD51, RAD52, WRNIP1
